Relations of Homo sapiens OSBPL6 in curated interaction databases, through Pathway Commons

OSBPL6 interacts with ABT1 (BioGRID) [PMID 33961781]; ARRDC1 (IntAct/BioGRID) [PMID 26186194, 28514442, 33961781]; AURKA (IntAct/BioGRID) [PMID 26186194, 28514442, 33961781]; AZU1 (IntAct/BioGRID) [PMID 26186194, 28514442, 33961781]; BLVRA (IntAct/BioGRID) [PMID 26186194, 28514442, 33961781]; CAMSAP2 (IntAct/BioGRID) [PMID 27173435]; CBY1 (IntAct/BioGRID) [PMID 27173435]; CDC25C (IntAct/BioGRID) [PMID 27173435]; CEP192 (IntAct) [PMID 35709258]; CFTR (IntAct) [PMID 36012204]; CGN (IntAct/BioGRID) [PMID 27173435]; DENND1A (IntAct/BioGRID) [PMID 27173435]; DENND4C (IntAct/BioGRID) [PMID 27173435]; EGLN3 (IntAct/BioGRID) [PMID 26972000]; EIF4E2 (IntAct/BioGRID) [PMID 27173435]; ERH (BioGRID) [PMID 33961781]; GIGYF1 (IntAct/BioGRID) [PMID 27173435]; GIGYF2 (IntAct/BioGRID) [PMID 27173435]; H2BC21 (IntAct/BioGRID) [PMID 30021884]; HDAC4 (IntAct/BioGRID) [PMID 27173435]; ILVBL (IntAct/BioGRID) [PMID 28514442, 33961781]; INPP5E (IntAct/BioGRID) [PMID 27173435]; JPH4 (IntAct/BioGRID) [PMID 28514442, 33961781]; KCNE3 (BioGRID) [PMID 33961781]; KCNK3 (IntAct) [PMID 36012204].
OSBPL6 interacts with KCTD3 (IntAct/BioGRID) [PMID 27173435]; KIF13B (IntAct/BioGRID) [PMID 27173435]; KLF11 (IntAct) [PMID 32814053]; KLRD1 (BioGRID) [PMID 33961781]; KRAS (BioGRID) [PMID 34079125]; KSR1 (IntAct/BioGRID) [PMID 27173435]; LIMA1 (IntAct/BioGRID) [PMID 27173435]; LPIN3 (IntAct/BioGRID) [PMID 27173435]; LRFN1 (IntAct/BioGRID) [PMID 27173435]; MAST3 (IntAct/BioGRID) [PMID 27173435]; MIS18A (IntAct/BioGRID) [PMID 28514442, 33961781]; NF1 (IntAct/BioGRID) [PMID 27173435]; NOP53 (IntAct/BioGRID) [PMID 28514442, 33961781]; NUP58 (IntAct/BioGRID) [PMID 28514442, 33961781]; OSBPL7 (BioGRID) [PMID 33961781]; OTULINL (BioGRID) [PMID 31056421]; PHTF2 (BioGRID) [PMID 33961781]; PLCD3 (BioGRID) [PMID 33961781]; PLK1 (IntAct/BioGRID) [PMID 19596235, 25659891, 32707033]; PPM1H (IntAct/BioGRID) [PMID 27173435]; RALGPS2 (IntAct/BioGRID) [PMID 27173435]; RARRES1 (BioGRID) [PMID 33961781]; RHOB (BioGRID) [PMID 34079125]; RNF151 (BioGRID) [PMID 33961781]; RNPS1 (BioGRID) [PMID 33961781].
OSBPL6 interacts with RTKN (IntAct/BioGRID) [PMID 27173435]; SH3PXD2A (IntAct/BioGRID) [PMID 27173435]; SHD (IntAct/BioGRID) [PMID 25814554]; SIPA1L1 (IntAct/BioGRID) [PMID 27173435]; SLC2A5 (IntAct/BioGRID) [PMID 28514442, 33961781]; SRGAP2 (IntAct/BioGRID) [PMID 27173435]; STX6 (BioGRID) [PMID 35271311]; THTPA (BioGRID) [PMID 33961781]; TMED2 (IntAct/BioGRID) [PMID 28514442, 33961781]; TRAF1 (IntAct/BioGRID) [PMID 28514442, 33961781]; TRIM67 (BioGRID) [PMID 36215168]; VAPA (IntAct/BioGRID) [PMID 26496610, 28514442, 33961781, 35271311]; VAPB (IntAct/BioGRID) [PMID 23736259, 24885147, 26186194, 28514442, 33961781, 35271311]; YWHAB (IntAct/BioGRID) [PMID 28514442, 33961781, 36931259]; YWHAE (IntAct/BioGRID) [PMID 35271311, 36931259]; YWHAG (IntAct/BioGRID) [PMID 28514442, 33961781, 36931259]; YWHAH (IntAct/BioGRID) [PMID 28514442, 33961781, 36931259]; YWHAQ (IntAct/BioGRID) [PMID 28514442, 33961781]; YWHAZ (IntAct/BioGRID) [PMID 28514442, 33961781, 36931259]; ZBTB21 (IntAct/BioGRID) [PMID 27173435]; ZFPL1 (IntAct/BioGRID) [PMID 28514442, 33961781]; ZNF414 (IntAct/BioGRID) [PMID 28514442, 33961781].